Organism: Homo sapiens
Source: Gene Ontology annotations
Aspect: biological process
Evidence codes: IBA biological aspect of ancestor; IEA electronic annotation; IGI genetic interaction; IMP mutant phenotype; ISS sequence or structural similarity; NAS non-traceable author statement; TAS traceable author statement

Genes annotated directly (20):
- APP (amyloid beta precursor protein): involved in, IMP PMID:11140684
- CHRNB2 (cholinergic receptor nicotinic beta 2 subunit): involved in, IMP PMID:15964197
- CLDN5 (claudin 5): involved in, TAS PMID:9192844
- CNTNAP2 (contactin associated protein 2): involved in, IMP PMID:18179893; IBA
- DLG4 (discs large MAGUK scaffold protein 4): involved in, TAS PMID:9853749
- DRD3 (dopamine receptor D3): involved in, NAS PMID:15998189
- FYN (FYN proto-oncogene, Src family tyrosine kinase): involved in, TAS PMID:1361685
- INSR (insulin receptor): involved in, TAS PMID:19188609
- NLGN3 (neuroligin 3): involved in, IMP PMID:12669065
- NLGN4X (neuroligin 4 X-linked): involved in, IMP PMID:12669065
- NLGN4Y (neuroligin 4 Y-linked): involved in, IMP PMID:18628683
- NRXN1 (neurexin 1): involved in, IMP PMID:17034946; IMP PMID:19896112; IBA
- NRXN2 (neurexin 2): involved in, IBA
- NRXN3 (neurexin 3): involved in, IGI with NRXN3 PMID:22209245; IBA; IEA
- PPP3CB (protein phosphatase 3 catalytic subunit beta): involved in, TAS PMID:21531385
- SHANK2 (SH3 and multiple ankyrin repeat domains 2): involved in, IMP PMID:20473310
- SHANK3 (SH3 and multiple ankyrin repeat domains 3): involved in, IMP PMID:17173049; IMP PMID:21378602; ISS
- STRA6 (signaling receptor and transporter of retinol STRA6): involved in, IMP PMID:17273977
- SYNJ1 (synaptojanin 1): involved in, IMP PMID:18591654
- TLR2 (toll like receptor 2): involved in, ISS (occurs in brain)

Genes annotated directly: involved in, ISS; IEA (14):
- ATAD1 (ATPase family AAA domain containing 1)
- ATXN1 (ataxin 1)
- ATXN1L (ataxin 1 like)
- CIC (capicua transcriptional repressor)
- DRD1 (dopamine receptor D1)
- FGF13 (fibroblast growth factor 13)
- GHSR (growth hormone secretagogue receptor)
- NPAS4 (neuronal PAS domain protein 4)
- NTRK2 (neurotrophic receptor tyrosine kinase 2)
- RGS14 (regulator of G protein signaling 14)
- SLC8A2 (solute carrier family 8 member A2)
- SLC8A3 (solute carrier family 8 member A3)
- SYT11 (synaptotagmin 11)
- YTHDF1 (YTH N6-methyladenosine RNA binding protein F1)

Genes annotated directly: involved in, IEA (5):
PLCB1, PPP1R9B, BCHE, NTSR1, RELN

Genes annotated directly: involved in, ISS (4):
- EIF2AK4 (eukaryotic translation initiation factor 2 alpha kinase 4)
- EPHB2 (EPH receptor B2)
- PTN (pleiotrophin)
- TH (tyrosine hydroxylase)

Further genes annotated to more specific terms (52):
ABCA7 ABCC8 ABL1 ADCY3 BRSK1 CARTPT CHRD CLN3 CLSTN2 CREB1 DEAF1 DKK1 DRD2 EIF4A3 EN1 FOS FOXB1 GPR88 GRIA1 GRIN1 GRM5 HTR2A HTT KIT LGMN
MAP1A MAPK8IP2 MECP2 NDRG4 NETO1 NF1 NOG NRGN OPRK1 PGRMC1 PIAS1 PLN RAG1 RAPGEF3 SHANK1 SIGMAR1 SLC1A1 SLC6A1 SLC6A4 SYNPO TAC1 TACR1 TACR2 TACR3 TAFA2
TUBA1A UCN

GO term: learning
Any process in an organism in which a relatively long-lasting adaptive behavioral change occurs as the result of experience.
Identifier: GO:0007612
Parent terms: is a learning or memory
Child terms with annotated genes: associative learning (54); operant conditioning (4); nonassociative learning (3); motor learning (3); observational learning (6)
